Alkaline Phosphatase
Homo sapiens, Enrichr library PhenGenI Association 2021

Set type: genes mapped to variants associated with a trait
Resource: https://www.ncbi.nlm.nih.gov/gap/phegeni

Genes (119):
ST8SIA6 SIGLEC24P MIR7702 ZNF516 CLEC9A RNA5SP86 RPL26P5 PRTG TRIB1 JMJD1C ASGR1 RNA5SP69 RHBDF1P1 PDE4D SLC66A1LP PPP1R3B LINC00861 PFDN4 GALNT10 FBXL4 PMFBP1 CNGA3 MIR4424 HISLA ST8SIA6-AS1
ZNF202 MIR921 ANAPC4 RPS6P21 FUT2 IGLON5 UNC13C GCNT2 SCN3B CCL1 RNY4P18 ANGPTL5 MIR6774 PPARGC1A FIGN SCHIP1 IQCJ-SCHIP1 MIR3920 DPH6 LINC01310 DOK5 ALPL PDZRN4 ABO PGAM5P1
ELF2P4 MYOM1 RHOB ALDOB PPP2R2B CCNH NIP7P1 ST3GAL4 RPL12P4 ALK SLC1A2 FAM13A ABCB11 SONP1 CACFD1 SIM2 TMEM161B RPL35P8 PTCHD1-AS SLC34A2 GRM7-AS3 KRT18P18 SURF6 RNA5SP144 FGD5
PFN1P10 GRIP2 LETR1 TMEM232 RPS6P20 ITPR1 XRCC6P1 MIR1296 ADAMTS13 MGAT4D CGGBP1 PCARE IMMP2L TMEM132E-DT FMO7P DPH6-DT HTR1F ARHGEF28 RNA5SP426 SMIM21 PCSK6 LARP7P4 DUSP12 CLGN VDAC1P9
POU3F2 SEMA5A KCNK10 FADS2 TNKS RPL23AP33 RPL7P61 GPLD1 EHMT1 NBPF3 CBLN4 MIR548AI LINC01082 PGAP4 NEDD4 SOD1P2 DLG4 RPL3P8 ABHD12
